Set: Sleep Initiation and Maintenance Disorders
Species: Homo sapiens
Database: Harmonizome dataset HuGE Navigator Gene-Phenotype Associations
Set type: phenotype
Association: gene-phenotype associations by automated GWAS curation
Measurement: genetic association by text-mining

Genes (46):
ADA, ADK, ADORA1, ADORA2A, AHCY, AHR, AHRR, ARNT, CACNA1C, CLOCK, CXCL8, EHD3, FREM3, GABRB3, GNB3, HLA-DQB1, HTR2A, IFNG, IFNGR1, IL10, IL13, IL17A, IL1B, IL1R2, IL2,
IL4, IL6, MIR182, MTNR1A, MTNR1B, NFKB1, NFKB2, NT5C1B, NT5E, OPRM1, PER3, PPARGC1A, PRNP, SLC28A1, SLC28A2, SLC29A1, SLC29A2, SLC29A3, SLC29A4, SLC6A4, TNF
